Disease: congenital muscular dystrophy
Species: Danio rerio
Database: Alliance of Genome Resources disease annotations
Description: A muscular dystrophy that is characterized by diminished muscle tone (hypotonia), progressive muscle weakness and degeneration (atrophy), abnormally fixed joints, spinal rigidity, and delays in reaching motor milestones such as sitting or standing unassisted.
Identifier: DOID:0050557
Synonyms: CMD
Parent terms: is a physical disorder; is a muscular dystrophy
Child terms with annotated genes: Walker-Warburg syndrome (15); congenital muscular dystrophy with rapid progression (1); congenital muscular dystrophy with cataracts and intellectual disability (2); megaconial type congenital muscular dystrophy (1); rigid spine muscular dystrophy 1 (1); congenital merosin-deficient muscular dystrophy 1A (1); congenital muscular dystrophy due to integrin alpha-7 deficiency (1); congenital muscular dystrophy due to LMNA mutation (4); congenital myasthenic syndrome 10 (2); muscular dystrophy-dystroglycanopathy (16); Collagen VI-related Myopathy (5)
Evidence codes: IEA electronic annotation; TAS traceable author statement

Associated genes (8):
- lmnb2 (lamin B2): implicated via orthology, IEA based on lmn-1 (Cel)
- col6a1 (collagen, type VI, alpha 1): implicated, TAS (ama605003) PMID:26221953
- lmnb1 (lamin B1): implicated via orthology, IEA based on lmn-1 (Cel)
- lmnl3 (lamin L3): implicated via orthology, IEA based on lmn-1 (Cel)
- col6a3 (collagen, type VI, alpha 3): implicated via orthology, IEA based on Col6a3 (Mmu)
- dync1h1 (dynein, cytoplasmic 1, heavy chain 1): implicated via orthology, IEA based on DYN1 (Sce)
- gosr2 (golgi SNAP receptor complex member 2): implicated via orthology, IEA based on GOSR2 (Hsa)
- lmna (lamin A): implicated via orthology, IEA based on lmn-1 (Cel)

Further genes annotated to more specific terms (28):
gmppb bet1 dok7b pomgnt2 col4a1 pomgnt1 b3galnt2 col12a1b crppa lama2 large1 col6a2 dag1 inpp5kb fkrp dok7a b4gat1 fktn chkb dpm3 itga7 pomt2 pomt1 selenon col12a1a
inpp5ka pomk rxylt1
